Hair cells, Hair
Danio rerio, singleCellBase

Subtypes: Differentiating hair cell progenitors
Papers: scRNA-Seq reveals distinct stem cell populations that drive hair cell regeneration after loss of Fgf and Notch signaling
Tissue: Hair

Markers, PMID 30681411 (3):
- sox4a (SRY-box transcription factor 4a)
- hes2.2 (hes family bHLH transcription factor 2, tandem duplicate 2)
- dld (deltaD)

Markers, PMID 30681411 (6):
atoh1a, irx2a, myt1a, rbm24a, tekt3, tmc2b
